Organism: Homo sapiens
Source: Harmonizome dataset JASPAR Predicted Human Transcription Factor Targets 2025
Set type: transcription factor
Association: target gene-transcription factor associations predicted using known transcription factor binding site motifs
Measurement: association by computational motif search

Genes (2500):
ASMTL, KRTAP4-4, TSPY10, POU3F1, GET4, SLIT3, TEX28, GTPBP6, TCF3, TKTL1, NPPC, ZZZ3, SLC7A5, FGF22, IGFALS, PLD6, UBE2Q1, CCDC166, SPNS1, ARC, NFATC1, KRTAP4-2, KRTAP4-12, TSR3, GNPTG,
DDX18, AMDHD2, POTEH, ACHE, NOTCH2NLB, PCDHGA5, MOCOS, GNPDA1, C1QTNF8, H4C15, YDJC, RNF212, CSF2RA, KRTAP2-2, NCOA3, LRIG3, IL1RN, TNFRSF4, FAM178B, NHLRC1, MCM7, MUC5B, ENOX1, FAM174C, GPS1,
ZFP90, APRT, FZD9, ABCA2, MMP28, CCDC106, PITPNA, KLRG2, NEURL2, CIART, PIWIL1, CHTF18, CGREF1, ALDH3B1, CENPP, PAFAH1B3, UBTD1, STK24, STMN1, INO80, ENOPH1, SCO2, OXCT2, MAP6D1, TRAF3,
ZFP41, IGF2R, ARRB1, RGS16, HAGHL, DNMT1, S1PR2, FBXW9, CSTB, COL23A1, KRTAP4-5, KRTAP4-6, HRAS, PCDHGA8, DYM, CCT6B, SUMO2, COPS9, CHAD, CCM2, PRTN3, TMEM116, POTEB3, ARHGDIA, ILF3,
RNF14, MZB1, POTEM, PYCR3, RGS9BP, SLC2A4, ZNF787, MACROD1, CAPN10, KLHL18, EPS8L2, PDZRN3, TRIP13, SAP25, FKBP6, SACK1F, SYCP2, OR13J1, GOLGA8B, PTPMT1, NLRP3, LONP1, SFXN4, RENBP, FAM184B,
BCL2L10, MRPL40, FAM163A, LRRC8B, CHLSN, SNX25, BAG1, TNFRSF6B, TFDP1, H2AC11, PPAN-P2RY11, SNAI3, DNAJB1, MMP1, PSMB8, C1QL1, CABP2, HECA, CPLX3, MTHFR, POTEI, HNRNPDL, PNMA3, GGT6, USP32,
LAMP1, GALNS, PRDM15, ZNF565, FBXL13, EPHA8, DENND2D, TRIM71, NPIPA2, SLC37A4, TNFRSF1B, SLC7A1, FBXW5, SFTPA1, WDR27, GSDMD, CRELD1, KRTAP10-6, PSMA7, GSR, KDELR2, PROSER1, NYAP1, MPC1L, RAB3A,
GATD1, SSBP4, SPG21, ASPSCR1, TDG, ZNF57, BRD9, GAL3ST3, KRTAP10-3, NWD2, ALOX15, AQP12A, RALGDS, TADA2A, CCDC40, DUSP12, RBM20, ANKRD30A, NPIPA8, H3C13, CARNMT1, FNDC10, FYCO1, RAB40B, SS18L1,
SQSTM1, CNIH2, SERPINA2, ERG, CT45A8, RBM14-RBM4, RGS6, ASTL, FAM25G, AKAP17A, CYP3A7-CYP3A51P, KRTAP4-3, UQCR11, SRMS, RPUSD4, SIRAL1, GOLIM4, TERT, RAPSN, ACOD1, SCAND1, STARD13, PNMA6E, PRR35, GADD45B,
ZMAT3, FGF6, RAN, TOP1MT, TKT, HELT, PHF10, STK25, BCORL1, TMEM243, ADPRM, UBA1, DNAJC5, MINDY4, WFIKKN1, NFIL3, PTPDC1, PGLYRP1, NLE1, THBS3, NIT1, PFDN2, POLGARF, GTF3A, DIRAS1,
SPMIP5, FTHL17, DEXI, ZNF438, ALPL, CUTA, AFF2, ENO1, UCKL1, ZNF775, MTUS1, CATSPERD, PRKCA, COX6A2, ENTHD1, NAT10, ACY3, SLC1A7, FKBP5, AK8, CDC37, ABCC4, SLC35B2, C1QC, PTX4,
NOL8, SLCO4A1, INSM1, TTLL11, GADD45G, NADK2, KIF17, GDNF, MSL2, ELOA2, ZFPM1, DNAAF2, ARHGEF16, ERCC6, CHMP5, AK1, UNC93B1, GNA12, NRAS, RHOD, RNF126, LHB, SND1, KRTAP12-1, APLN,
CARM1, ANKRD63, CD55, ZFTA, AEBP1, MYL9, FAM209B, SHANK2, CHRDL1, MUSK, SULT2B1, TET3, LMBR1, TRAPPC5, DNPEP, FAM217B, SLC33A2, TRIM50, COMTD1, MNT, ZSCAN2, CNNM1, DGCR6L, CLCN7, UBAP2,
CYP26A1, EPB41L4B, BEX2, CLCN6, LIMD2, GIMAP5, YBX3, ARMH4, ICAM5, ZFP92, HUS1B, SIGMAR1, GALT, FASN, ECHDC3, CACNA1B, QRICH2, DRD4, FHIT, ZSCAN10, CHORDC1, RIN1, IL2RB, DNAJA1, APTX,
TMEM97, TYSND1, CCDC154, SLC25A43, AGAP1, MAPK3, CFDP1, LMNB2, CCDC169-SOHLH2, BAD, PTPRE, AFAP1, FSTL4, SYT17, NRARP, HLF, PRG2, RNF187, GLIPR2, C8G, NOM1, LONRF1, PRKCSH, MFSD12, PPP6R2,
PRDX2, KCNT2, USP25, ALS2CL, IQANK1, RNF32, NBPF10, SNTG2, COBL, MGAT4B, UBALD1, KRTAP12-4, ANKRD18B, FLNA, TNFRSF18, C1R, ATP7B, ALG11, SLCO5A1, FOXRED2, STKLD1, DDN, CEP104, TMEM150A, H3C7,
BTBD16, CALML5, OSBPL3, PROM1, KCTD5, GIGYF1, ZNRF2, ANKRD37, PIP4P1, ACTL7B, AGRP, WDSUB1, HSPE1-MOB4, E2F6, SPPL3, RGS14, OBP2A, SNX32, NR0B1, TRAP1, HOXA4, ANAPC4, JAKMIP3, BATF3, PLS3,
ZHX3, RRAGD, PRKAR1B, CCBE1, ANKRD44, PLCH1, DYRK1B, PER1, DDX4, IL17C, TBX21, KLK14, SLC25A23, PXDNL, NOP14, GRK4, CMC2, LATS2, ATP7A, PGK1, EBF3, GTPBP4, PGAM4, NES, DNAJC11,
PDE4A, RAC2, SLC15A1, ATL3, RBM26, GARIN5B, H2AC25, H2BC26, SLC25A1, CCDC78, HOMER1, FAM120B, TMIE, NUP62, SMARCC1, LTB4R, CIDEB, KCNQ4, CARD11, NHLRC3, ICMT, PRLH, COL5A1, P4HA1, SUN1,
KRTAP9-9, KRTAP9-4, CEBPD, TMEM204, TRPM5, TMEM233, KCNQ1, SLC4A1, RFNG, SIGIRR, ATOH7, UQCC6, ADISSP, VPS26C, ACACA, NUP62CL, DNAAF6, CTCFL, KRTAP10-5, FRAT2, POTEJ, GPR101, ACD, GNB1L, KRTAP10-1,
RASEF, FATE1, DOK7, BTBD17, SEMA5A, ISM2, KRTAP2-3, KRTAP4-8, LINC02893, SDK2, MMP21, SLC25A6, TAMM41, STARD10, POLR1G, GEMIN5, KLHL30, ACOX3, TCL1B, HAMP, SMG1, HTR4, TAFA5, DRAXIN, PRKCZ,
MYEOV, P3H4, MMAB, SUV39H2, DERL1, GPHA2, SPCS1, RRP7A, PLCXD1, ADCK5, ABHD14A-ACY1, VSIR, EEF1AKMT4-ECE2, OR4F17, MIPEP, KNDC1, HSPBAP1, LRP3, CLPTM1L, N4BP2, FTCDNL1, LHX9, GPR68, ADNP2, SEPTIN11,
PER3, LY6E, ULK3, OR9A4, DHX35, PUS7, GAGE2E, PTH1R, CFAP276, CD2BP2, OTUD1, ISOC2, SMIM1, MAP4K1, PRICKLE3, GPN3, TASOR2, SLC9A3, TMEM235, ATG16L2, PNMA5, DPEP3, HLX, METTL21A, JAKMIP1,
RASGEF1C, SBF1, IRF5, ELMOD3, RETSAT, SLC39A11, GSTT4, ARSI, LEFTY2, DERL3, HID1, LOC102724652, DESI2, NCR3LG1, LIN7B, METRN, EMC9, SPEGNB, DOK3, EIF4H, ANO9, LRRC47, ZP4, LPAR2, PALB2,
TAF9, AK6, RPL8, VAPA, MLXIPL, SLC16A11, GPSM1, PFN3, TENT5B, COG5, DUS4L-BCAP29, HSPG2, DHRS7B, NUP88, ANAPC13, NUS1, SLC5A8, CA13, FOLR2, RNF111, ALPK3, SLC25A31, RIMS3, PNLDC1, OR10AD1,
TBC1D24, PPIL6, NANOS2, SRPK1, KLF3, NKX2-3, APOA4, ZNRF3, OR2V1, CSF1, DDB1, TOLLIP, CDK5RAP3, EDC4, DNER, MESP1, CATSPERQ, ADCY2, MYBBP1A, CRIP3, BMP8A, GNG13, BHLHA15, ALG1L2, PYGM,
TGFBRAP1, CDH8, SPEG, GLT1D1, FAM90A26, ITSN2, RPL34, NKIRAS1, COL12A1, MED25, STK31, SIRT1, RRAGB, TEX13A, ANKRD30BL, RASGRF1, SLC23A1, RRP36, TSTD1, TULP4, IFRD2, ITCH, TEKT2, KCTD11, CRTC3,
TBC1D2B, SH2D7, BCDIN3D, CPSF1, COASY, WEE2, DENND11, CYB561, DAZAP1, ATP5MC3, SNAI1, BCOR, SMCHD1, RAB33B, CDIP1, TMEM185B, CTSD, PGLYRP4, SLC35H1, MAT1A, COA7, RAB11FIP1, SLC25A22, CD248, SUPT3H,
FAM78B, FAM47E-STBD1, NPIPA6, VN1R2, MBLAC2, CBLN1, XPO5, APP, PYCR2, NXPH2, TMEM120A, DUSP28, BGN, HNRNPC, PGM2, PPA1, HSF4, LZTS1, PUS1, SOX11, LIMS2, CD320, STK39, MXD3, DLEU7,
MINK1, KRI1, DHH, CST5, LUC7L3, DUS3L, KRT86, PLTP, TDRD9, SMARCD3, ATP5MJ, PRKAG2, BMP2K, KCNH4, CAMKK1, RHEB, MUC5AC, SPMIP9, DIPK1C, TMEM43, SLC13A5, CYP2W1, BMP7, MCF2L, PIGW,
KLKB1, CTAG1A, CTAG1B, BARX1, NT5DC3, POLRMT, PPP1R13L, TTLL13, SLC25A12, CCDC125, METAP1D, COL20A1, ALPP, SLC8B1, F3, ADAMTS20, HACL2, MTSS2, LRFN4, ATP9B, B3GNT3, REXO2, LAMA5, UBE2Q2, CYP4F22,
ADAM29, MEGF9, KCNH8, ANKRD27, ATP5F1E, SLC48A1, RALGAPA2, TSPY8, TSPY4, TSPY9, TCF15, RPL35, KRT38, ATAD3A, KIF26B, FDX2, MRGBP, PLIN4, DGLUCY, PPP1R1B, CMC4, PEX10, ZBED1, DHRSX, AUP1,
HTRA2, LAMA4, RTL6, TCTA, RGS11, AREG, LRP5, QRICH1, PIDD1, MSANTD1, DOCK3, ZC3H18, TMEM131L, FUOM, CLPX, GRM2, DCTD, SLC1A2, NAT8, BAIAP2L2, PYCR1, SRP19, LRMDA, ANKRD36, PDCD6IP,
GPER1, EFNA2, LRRC71, DENND4B, SLC41A1, SLC38A3, LCN8, RASAL1, CGB7, AHNAK2, NIFK, UAP1, CLDN3, SLC6A3, JMJD7, JMJD7-PLA2G4B, MYO1E, PLK5, CCER2, SETD3, PLLP, PCDHB16, SHB, DVL1, COCH,
FAM171A1, NBPF14, ST20-MTHFS, SSR2, CIB4, PRCC, S100A2, U2AF1, H2AB2, SPDYE8, RIMBP3B, NAA10, MAB21L4, APOB, SLC46A2, TANGO2, CLDN9, ARAP2, UNC13A, BAX, EMILIN3, ZNF799, PKP3, SLC22A17, NME3,
SERF2, RIMBP3C, RIMBP3, FAM76A, EDN2, TMPRSS4, LCN10, HYAL2, KRT17, C2CD5, TNFRSF10B, DUSP7, SEPTIN6, FKBP7, SVEP1, BACC1, GCGR, UCMA, RPN1, HDAC7, APOL5, RPLP2, CTXN1, CCDC85C, MMS19,
POTEF, TRABD, PIK3R5, ZNF529, ATP8A1, VIL1, C1QTNF1, PTPN2, MANEAL, SSU72, TMEM168, MAGOHB, LSR, SLC7A8, PLEK2, FGF4, LIN9, PTPRK, SPC24, KCNG3, SLC38A2, NUDT18, HPS5, TPST1, CACNB1,
RBM47, SORCS3, SURF4, TRPC3, RAB5IF, TNFRSF13B, ZC3H7B, MYLK3, ATRNL1, NMU, OSGIN1, SPIB, NCAPH, CYP2J2, CEP170B, RORC, BOLA2B, CEP89, CPT1A, ACTL9, TSPAN5, RNF227, DDX54, PLPP2, EN2,
DVL2, OR51F1, COLEC12, RPUSD1, TMEM171, COMMD3-BMI1, TRIM74, IGF2BP3, MCRIP1, PNMA6A, CLEC18A, ATXN3, HSPE1, SSH3, SIM2, SMYD3, TAF1A, TKTL2, ZNF835, FAM53A, ZFYVE26, EXOC3, STC2, ESPN, GAA,
TIGD2, ACTR3C, FAM13A, SLC25A13, MRLN, SMIM10L2B, LRRC32, DLGAP1, FAM120C, TNNI2, PCDH8, CMTM2, LEPROTL1, ZNF667, MIMS1, RNMT, ZNHIT2, FMNL3, ARRDC4, KLF15, TBC1D3G, GSC, RPS6KA5, FAM86B2, FAM86B1,
SGSM3, SNAPC4, CDC16, TLR2, SMAD2, IRF7, MTHFSD, ADAM10, LITAF, PHC3, ESRRA, DPP4, GOLGA8A, CTAG2, CARTPT, CNTN3, CCER1, E2F1, POTEA, PLAT, GNS, TBC1D30, UNC13D, GPNMB, CNRIP1,
CLPSL2, ACAD9, SCGB1D1, SLC25A10, VSTM2B, POLR2H, TRIB3, AVPI1, MTFR2, TPRA1, CALML6, ADGRB2, FAM90A17, FAM90A16, FAM90A9, FAM90A15, FAM90A20, FAM90A5, FAM90A13, FAM90A8, FAM90A18, FAM90A14, FAM90A3, PPP1R3D, SH2D4A,
HMBOX1, INTS9, FAAP100, SLC38A4, CREG1, CUL5, KLRG1, ELL, WDR6, KLHL34, RPS6KA4, MAPRE2, FAAP24, DDTL, KCNV1, DLX2, ADCY8, RGCC, AXIN1, ZFR2, OGDHL, ADAMTSL4, CD164, LRRC37A3, EEA1,
HSF5, ISYNA1, GNAZ, ERC2, GRK5, JRK, SAPCD2, PRMT9, TARBP1, COL25A1, FBXO5, ZNF280D, CTNND1, BTBD18, EPB41L2, GPR12, MAP7D2, ANKRD16, CNBP, KIF16B, GCC2, RAB3GAP2, ZNF692, FAM124A, PHKA1,
SNRNP200, KIAA2013, FLT4, USP9Y, AGAP5, CPNE1, THSD8, NAT14, SLC27A2, SVIL, ATP8B4, LSM4, EPHA6, HOXB9, RAB4A-AS1, KLK1, CRYL1, ZNF511-PRAP1, HSBP1L1, UBE2J2, SUSD3, RBM15, EXD1, BRI3BP, SEPSECS,
LPIN1, MGST3, USP39, SYT2, LGI2, DIS3, CDKN1C, COX15, PHOX2A, UNC5A, KTI12, QTRT2, CALR, GABRD, GNB1, KIF19, THYN1, MKS1, ABCC5, NFE2L3, HS3ST5, INTS1, MAZ, SLC22A31, NAA25,
CNKSR3, KIF12, AIRE, DTX1, ATN1, FHOD1, GJC2, KCNJ11, DENND3, RFX4, NRN1L, EVPL, RIPK4, FOXC1, MYOCD, IDI1, WDR37, MMEL1, TBC1D9B, AGXT, HES4, FYB2, MLEC, MBD3L1, COLGALT1,
ARHGAP40, AQP12B, TULP2, UROD, NCMAP, CYB5R3, CARMIL3, ENTPD7, PEX11A, ANKRD2, PLEKHM2, WDR93, CALML3, PRAP1, CYP24A1, PDZD7, MRPL12, TMEM183A, CHEK2, PDK4, EXD3, IFIH1, NOXA1, GCA, BRCC3,
MCF2L2, NYX, LCTL, KRTAP9-1, SIX5, SEC22A, REPS1, NCOA5, DAZ2, DAZ4, HSPA12A, NDUFA13, ST6GALNAC4, TLE1, LRRC14, RECQL4, PPY, THEM6, EBF4, PATZ1, GPM6B, HGH1, SBNO1, QRFP, LTO1,
USP48, FAM3B, CENPS-CORT, STAB1, VWCE, MCUR1, PGRMC2, ALG6, IMMP2L, OLFM1, CHAMP1, FRMD4B, NGB, RHBDL1, RAB4A, SGSH, VGF, CTDSPL, DRC3, ELMO3, ZNF367, ZFAND6, PIAS4, GZF1, STX6,
TBCD, ZNF518B, NAPB, DRC11L, TRIM35, CLIC1, SCD, LCE1F, CDH2, ELOB, ZNF516, MNX1, TBC1D16, NUP210, OR10Q1, ADGRL1, PPP2R3B, CD99, RTL10, TSPAN2, RNF157, INSYN2A, PLEKHN1, CT45A7, KCNMA1,
MAP2K2, CCDC59, DSCAM, LRRC55, ELF5, LGALS3, SPHKAP, ACBD4, HECTD3, AHCTF1, SF1, ASNS, SCUBE1, UBL4A, ZNF316, KCNB1, CALY, NRBP2, DUSP9, TRAPPC4, RPS25, ZIC5, PGAM2, MIA3, MANF,
ASDURF, SDHAF4, ITM2C, MOGAT3, MOB3B, DENND4A, KCP, CEBPA, CROCC2, AMIGO3, FXYD7, GPHRA, KRTAP9-2, KRTAP9-7, KRTAP4-1, KLHDC7B, SGTA, MAN1B1, SNX5, TRPV3, SLC35D4, AUTS2, MARK4, TASP1, ASB16,
SPPL2C, NEFM, UXT, PROB1, FBXO32, SLC12A8, RHCG, PARVG, MVK, TMEM229A, MAN2C1, WEE1, KCNJ2, PTPRS, LIMK1, PPP1R3B, OSGEP, PDPR, USP2, TLE6, NKX2-6, ALKBH2, SLC7A2, SLC20A1, VPS16,
CD81, TLX2, NTSR2, PSMA1, PDE3B, TMEM132E, UTP18, JOSD1, NAPSA, MYDGF, SMIM19, TDRD12, PDZD8, ZNF783, PUSL1, GUCA2A, PPP1R3G, ADRA2A, CCDC8, SRD5A1, NSUN2, KCNN1, ANKRD62, DCTPP1, BST2,
RMC1, LRTM1, CPSF3, LSMEM2, PDCD1, FSTL3, PHF19, APEH, STAT5A, TLE7, CPNE7, PSG6, RAP1A, NPRL3, WBP2, RCOR2, MMACHC, CEP295NL, SH3BP2, POFUT4, GALNT15, QKI, TPTE2, DLL3, XYLT2,
MUTYH, PMPCA, ENTR1, MAP7, GTSF1L, DCTN5, CALHM2, TMEM276-ZFTRAF1, EFCAB10, PLB1, EDARADD, DEF6, LPAR3, LRRC14B, PDIA2, CCNB1, SYCE1L, FAT2, GGACT, PRIM2, ESRP1, YIPF2, TIMM29, EEF1E1, RBIS,
TRIM25, ZMYM6, CNPY2, CCL20, FA2H, TMEM87B, ZBTB12, FAM237B, AARSD1, MLKL, KAT8, POTEC, CTNNAL1, DGKE, MYORG, L3MBTL4, ADAMTS17, RBFA, SNX17, EIF2B4, EDRF1, TNFRSF10A, XYLB, MRPL54, TMEM38A,
ZMYM5, RASGRP4, TXNRD2, SH2D3A, APOBEC3A_B, CENPM, TDRD1, SMIM45, CBR3, CTSF, SFSWAP, LGR6, LRRC8E, PEBP4, NAPRT, TUSC2, TPSD1, ATIC, DDX56, C3, GCN1, SMIM22, SEPTIN12, CCDC188, TTC39B,
ARHGEF19, PRR23E, SLC25A32, KDM5D, CDR2, RBM12B, DECR2, DNAJB9, ZNF814, THAP5, PNPLA8, PRKACB, HIRIP3, INO80E, SPINT2, RREB1, KBTBD6, KRR1, SDR16C5, GSTM2, ADAM2, MAT2B, SEC14L6, MAP1LC3B, PPM1F,
LRIG1, PYGL, SEMA6B, MYCL, AKTIP, MDH2, ADGRG5, ZDHHC24, TEX44, TRIM28, ANAPC7, P2RX5, WDR4, FJX1, NDUFV3, POTEG, GALP, CEP83, CT55, WDR35, AQP6, ZNF202, RNF145, SPMAP2, QTGAL,
THAP4, CKMT2, TRIP6, IL34, UBXN6, PTDSS2, KRTAP10-4, MDN1, CFAP68, S100A14, THBS2, VCF2, TRAPPC9, PCP2, RBM15B, ZMYM1, FNIP1, GTF2A1, NHS, EIF3K, LNC-LBCS, MICAL1, SPTBN4, SUPV3L1, GTF3C4,
EIF3H, AGAP3, ADAMTS13, MAX, MTDH, ALG3, KLHL42, ERP27, BNIP3L, CD22, STK33, EEF1AKMT4, NFKBIE, PRM3, GAGE12C, GAGE1, GAGE13, TBC1D17, GAGE12H, GAGE12J, GAGE12D, GAGE12E, GAGE12F, GAGE12G, STK17A,
GAGE2A, CDKN2C, LHFPL7, C2CD2L, QTRT1, SLC30A5, TNFSF13, LRRC10B, SGO1, TRIM3, XKR9, BOD1, GLYR1, LPIN2, NAGLU, RBM38, LINGO3, ATF6, PTDSS1, MTERF3, DEFA4, KHDRBS1, CBR1, ZNF683, SMIM10,
SMKR1, MEX3D, NLN, TMEM263, UFSP1, RGS2, TIGD5, AURKC, NPTX2, MLH3, OXER1, RASSF1, PRSS55, RGS19, SGTB, TDRD5, OPRL1, GFRA3, PGGHG, KICS2, ADORA2B, SLC27A3, KCNMB3, BICC1, ZBTB2,
CITED1, TAF5L, SLC16A1, WDR89, GSPT1, NEK1, LGALS12, SLC38A1, MTX1, PRSS53, PTGDS, DHX34, HBD, SSTR5, WDR87, ANAPC1, EIF3B, SNX8, FMR1NB, ATP6V0E2, VWA2, ENG, IGF2BP1, PNCK, BEND3,
KLHDC4, CTHRC1, MPHOSPH10, MCEE, MMP11, GTF3C2, CLMP, NKX6-3, MXRA7, DRD1, F2RL3, BIRC7, PRTG, ERN2, METRNL, ARHGEF3, OBP2B, ACAP3, HNRNPL, HIC1, CRYGD, PYDC1, GKN1, POM121L2, SLC38A5,
LRRC10, KLK15, FAM90A1, PSMC4, CCND2, LRRC25, LIME1, RHPN1, CARD9, RCC2, PFN1, FLT3, RNF186, JPT2, VMO1, NATD1, ATP2A2, BTC, FAF1, EFTUD2, ETFDH, TAF4B, ZPBP2, POLH, TMTC4,
TRIM29, MS4A13, SLBP, RASA4, RPIA, SLC18A2, QSOX2, F8, SRPK3, SLC22A24, TMEM108, HIF1A, RELN, PRDX3, PAQR7, ISG20L2, CACNA1G, CCNE2, PTGES2, UGT8, CFAP57, TGFB3, PHC2, MIB2, IGFBP2,
EPB41, BARHL1, CLDN19, TEKTIP1, ARL6IP4, PPEF1, PLEKHG2, EEF2K, PDZK1IP1, THOC5, MRPL41, HEBP2, TMEM169, MAP1LC3C, NINL, OSGEPL1, GMNN, ARPC5L, TBCB, ZNF496, VMA22, BNIP3, PRDM1, ZBTB21, SMIM11,
CEACAM5, HOXD9, TRANK1, RPA4, AMPD3, AMZ2, RAET1G, TOM1L1, LIN28A, PDE1B, OSBPL1A, ZNF626, COMMD9, RFTN1, PLPPR3, TMEM269, GNG4, KEAP1, RMI1, AKR7L, TREX2, HTR5A, SPATA20, UTY, CHI3L2,
EFHB, BAIAP3, NEK9, CA8, SLC6A12, ZNF550, ZSWIM6, PHYHIP, MTNR1A, KMT5B, SLC25A38, RPL35A, CRPPA, TMEM42, YBEY, ZNF497, ACO2, KIF26A, KISS1R, MKX, ARSJ, FUCA2, PPM1J, MCM3AP, ODAD2,
CASQ2, RAVER1, RING1, TRABD2A, TMEM47, LSM14A, CD300C, JTB, GPAT3, ZNF142, UHRF2, WDR74, PRELID2, BRICD5, FOXC2, GLDC, SLC7A6OS, PRMT7, ERO1B, TMEM267, CA5B, HLA-DOB, MRPL34, HTRA1, PPP4R1,
NKX6-1, SRRM5, TCAF2, TRADD, TIGD4, NCAPD3, RABAC1, PYGO1, XRCC4, NRP1, EXOSC6, PCBD2, RHOV, ZBTB44, LTC4S, ARHGAP4, SLC7A14, CCDC187, SLC49A3, FAM193A, COMP, CCL17, TMED5, ZSCAN12, PRSS57,
TBC1D25, TIMP3, RNF223, MYO5C, SHFL, KIF21B, PCSK7, PSME4, CPXM1, CD300LG, DALRD3, ELOF1, PWWP2A, PPP1R35, VSX1, ISY1-RAB43, HRCT1, ANXA7, RPLP0, CACNA1E, SCARB1, DMAP1, PDLIM1, MUC1, ZNF443,
SMPD2, SLAIN1, ELL3, ITGB1BP1, OTULINL, PSG4, MRPS26, TUSC1, XAGE1A, SLC39A1, CDHR4, LDAH, AOC2, MYADM, TBXA2R, CST4, TMEM132A, PLA2G4D, TICAM1, SLC26A4, VN1R4, ULK4, CMTM4, BCAP31, SPATA16,
MECR, CD44, SHANK3, FCHSD2, KIF11, ZNF792, POLR2J3, TMEM41B, IDE, WNT7B, KLF17, ZNF337, KCTD17, MAP3K5, ERGIC2, FNDC1, HOMER2, ITGB7, UBE4A, ATP1A2, AWAT2, ANO5, EIPR1, ALOX12, SEPTIN2,
NACC2, ATP10A, TMEM89, TMEM114, CYP4F11, WNT3A, CHST12, OIP5, CNTNAP1, SLFNL1, DFFB, MFSD6L, GUCA1B, FPR3, TSGA10IP, PGA3, PPP1CA, RXRA, LRRC52, TIAM2, PHKA2, ATG2A, RIN3, SPTBN5, CELSR2,
SLC43A2, TVP23A, CYP4F2, LRRN2, ASGR2, TRIM41, C1QTNF6, TIMM21, DUSP3, ADAMTS10, HS2ST1, SELENOF, CSNK2B, WDR81, EDNRB, PRR7, FKBP10, ZNF668, MORF4L2, PDE6G, TACR1, MICALL2, UFSP2, CFAP96, ZNF831,
CIDEC, TEX11, NCBP2, NCBP2AS2, CALR3, RPL39, APAF1, ENOSF1, RRBP1, IKBIP, MACO1, PREX1, UBE2E2, PLEKHG4B, KLHL32, PRRC1, RDH11, SYT10, ALG2, RNF141, DGKD, RNF7, FAM89B, PAIP2B, ZNF747,
GALNT18, CCDC110, DAGLB, TRAM1, UGGT2, UBA6, FAM187B, KMT5C, MIS18BP1, TMDD1, DYNLL1, SIX4, UBE2B, KAT5, CDKL3, ADAT2, PEX3, SRSF1, SLC52A2, GCSH, CFAP100, NT5C, CCDC169, VIPR1, WFDC1,
TBC1D3I, IFT38, CAMKV, ABCB6, DCHS2, SYNJ2, BTNL9, DNAAF5, CDK16, CDK20, SKIDA1, SCNN1A, NDUFAF1, PPIH, JPH1, SAYSD1, CIPC, DHDDS, TRMO, MAMDC4, ZFP57, SLC22A1, SLC25A19, TRIP4, PCLAF,
SYNRG, NTHL1, DOP1B, HOXB4, CCDC6, STX2, HUS1, EIF4G1, ARF6, EZHIP, TIMM8A, NUP188, DOLK, BEX3, SYT3, LRRC61, ARHGAP10, PUDP, PPID, AFG3L2, MARCHF8, EDNRA, LOC100288966, COXFA4L2, ARHGAP12,
TEX12, TAF8, CCND3, CRYBB3, CTTN, EPSTI1, PIEZO1, MRPL20, RRP1B, PLAGL1, RFX7, GGTA1, HNRNPCL4, PWP2, TEX15, G0S2, CLN6, BICD2, GJB6, RPP40, PTGIS, POM121L12, TRIM14, PTCHD3, RAPGEF5,
COL6A2, SIK3, ACTL10, RNASEH1, GAREM2, WNT2B, THNSL1, CCDC34, SOS1, TTC17, VAC14, TMEM184A, PCARE, ACYP1, SLC16A3, NTN3, NUDCD3, MEGF6, CAMTA2, TRPM2, UTP4, FAM246A, DOCK1, RPL22, DUSP29,
ARHGAP22, PSAT1, DNHD1, GPR155, GDF15, RPH3AL, ACTL6B, SLC2A8, RPRML, ILDR2, KLF4, STT3B, MAEL, TMEM129, DLX1, ESYT3, GLRX2, ABCD1, FN3K, BRSK2, CPEB1, ARL10, ETF1, GRM4, ATRAID,
CFAP251, TGIF2-RAB5IF, ADGRA3, RAPGEF3, RPL12, IGFBP3, LRSAM1, EMILIN1, RHOT2, TMEM52, AGPAT3, PLS1, PLIN5, STIP1, BTF3L4, CRYBG2, RMP64, DHRS12, FAM163B, FXYD2, GMFB, GCFC2, EEF2KMT, MFHAS1, THUMPD2,
ATP2B1, KLF6, ZMYM3, GRID1, YIPF7, SLC47A2, TMEM51, MMP12, MYO16, GNAO1, SDF4, ASIC1, SLC38A7, PRPF6, CFC1B, ARHGAP39, RNF44, AGO1, NFRKB, CLTC, TBX1, ZNF132, COX18, VARS1, HAPSTR1,
TFRC, CCND1, STN1, AMZ1, ALDH2, ASPH, XKR8, TXN2, ZMYND15, ALX3, CHRNA6, ADAM12, CHCHD4, COL18A1, ZMYND10, KCNK5, MOGAT1, GLS2, SHMT1, SULT1A4, SULT1A3, RTF1, CADPS2, TTC14, OR7G2,
PICK1, GRAPL, MFNG, ARID3A, MYO7A, ASB6, EPCAM, PRDM14, SIN3B, GPN2, FLVCR2, RNASE1, SORL1, PANK3, GIT1, FOXM1, TULP3, FHIP2B, RFX5, SLC4A2, ANKRD33B, PAGR1, RCHY1, MRPL33, CNNM2,
SMIM26, MTCH1, KBTBD8, HS3ST1, ZFTRAF1, MTLN, SAXO3, GABRB1, TSSK3, ADCY10, ST6GALNAC3, NUDT19, IRS4, KCNA7, CPA2, SDHAF1, STK26, PRR20G, ASZ1, FAM20C, CHRM1, ARSK, SKIC3, TEX10, SLC24A4,
ATXN2, DAG1, RABGAP1, PEPD, AFAP1L1, RUNDC3A, SCARA3, MIX23, EEF1A2, CORO2A, MAPK1, EGLN2, ALDH1L2, ZNF24, ST3GAL6, PRR23A, PEMT, SOX7, GSC2, AKR1B1, ZBTB46, PPFIA2, PPIB, MEMO1, EPHB1,
IL4I1, ELOVL6, CNPY4, TAF6, SLC2A1, FBP1, NOG, TMEM9B, SCRT2, MAP3K7CL, FBXO15, CEACAM1, ZNF423, NAP1L1, ILKAP, NCOR2, LENG9, DIPK1B, NOTCH1, PAXBP1, AMIGO2, PSMB10, DYRK3, SNRPA1, ALKBH4,
LRWD1, FRS2, CFP, NME7, BLZF1, IRAK1, CEP63, TLX3, PWWP2B, ADAMTS8, FOXK2, CENPVL3, CENPVL2, HPS3, ARL2BP, BBC3, FOXJ2, NFXL1, KMT2B, LMAN1, KLF16, XKR5, GLUL, CITED2, TK1,
VPS35, NKX2-8, AFMID, CASP2, COL4A1, ORC6, MSH4, DEFB127, GNL3, AKR7A3, SORCS2, CT45A10, SLURP1, RPS19BP1, SCGB3A1, TMEM231, ADIPOR1, TMEM132B, CHRND, RPL28, NALF2, TEX26, USHBP1, CMBL, IQGAP2,
ZDHHC8, DUT-AS1, XK, INCENP, IQSEC1, TNS3, CCNA1, KIF9, ERICH4, ACVR2B, COPZ2, KLHL33, SLC9A8, C1QL3, HNF1A, DEFB135, COTL1, UPK3B, SRXN1, ACP4, CCDC137, DLG5, LOC102724428, DICER1, SAMD14,
SAMD10, FBH1, SMIM29, IGSF11, MAPK8IP2, TASOR, TEX55, TMEM165, ZNF639, PRICKLE1, SERTAD4, VDAC1, ZNF511, PNMA8C, METTL25, LENEP, HSD17B2, KRTAP10-8, KRTAP12-2, AVPR2, GJB3, TLCD5, SMIM17, GADD45A, NIPAL4,
ARHGAP20, PIP4K2B, KLHL23, TPM1, EIF6, IL16, HSD11B1L, CYP51A1, CENPX, TEX29, LAIR1, FOXO3B, PIBF1, TNIP2, ASPDH, JOSD2, SLC45A2, ZNF527, DIPK1A, PHETA1, SGSM2, ESS2, HENMT1, DNAAF3, ZNF598,
PTF1A, NPW, STEAP1, CACNA1H, FOSL1, PACSIN3, CNMD, CD24, SH3GL3, UXS1, TMBIM1, HSPB9, MAP4, PLCD3, AK3, SLC10A4, TMC6, CLCN2, PHPT1, UBE2F, WNK2, TMEM177, SBK2, BICD1, PRRT1,
RBM44, SLC1A5, ACER2, ZNF653, MRPL14, SCARF1, GRINA, ANGPTL6, LOXL1, ACAD8, KRTAP4-9, PLA2G15, NXPH4, LDHD, WDR38, TMEM237, WIPF3, TBC1D1, SPATC1, GAMT, ARVCF, NFATC2, AGRN, PM20D2, DPY30

Set: MYCN
v-myc avian myelocytomatosis viral oncogene neuroblastoma derived homolog. This gene is a member of the MYC family and encodes a protein with a basic helix-loop-helix (bHLH) domain. This protein is located in the nucleus and must dimerize with another bHLH protein in order to bind DNA. Amplification of this gene is associated with a variety of tumors, most notably neuroblastomas. Multiple alternatively spliced transcript variants encoding different isoforms have been found for this gene. [provided by RefSeq, Jun 2014] (NCBI Entrez Gene Database, 4613)
Link: https://ncbi.nlm.nih.gov/gene/4613
